Regulator: mmu-miR-669b-5p
Species: Mus musculus
Database: RegNetwork

Targets (416):
1110065P20Rik 1700010I14Rik 1700030K09Rik 1700067P10Rik Abca1 Abcc12 Abcd2 Abhd3 Abr Abracl Abraxas2 Acot11 Actl6a Adamtsl1 Aff3 Ahdc1 Ahsa2 Ajap1 Akirin2 Aldh8a1 Alg8 Anapc5 Angptl1 Ank3 Ankrd49
Anxa3 Apbb2 Arfip2 Arg1 Arid1a Arl4a Armcx5 Arrdc3 Asap1 Atrn Auh Avl9 Baiap2 Barhl1 BC024479 BC030336 Bcl11a Bcor Bmp3 Bnip3l Bptf Braf Brpf1 Brsk1 C1qb
C87414 Ca1 Cabcoco1 Cacna2d1 Cacnb4 Cacul1 Cadm2 Calcr Camk2b Capn13 Cask Caskin1 Ccdc30 Cdc42 Cdh2 Cdk4 Cdkn1c Celsr3 Cenpc1 Cep170 Cep55 Cetn2 Chn2 Chst7 Cic
Ciita Cited2 Cnih1 Col12a1 Cops5 Cpn1 Cracd Creb1 Crebrf Crls1 Csmd3 Csrnp2 Ctdnep1 Cxxc4 Cycs D730002M21Rik Dab1 Dach1 Dbpht2 Dctn6 Dcun1d4 Ddx39b Ddx3x Defb6 Defb7
Desi1 Deup1 Dgka Dhx57 Diaph2 Dkk1 Dmrta1 Dnajc14 Dnajc2 Dnmt3a Dop1b Drosha Dscaml1 Dyrk1a E2f5 E2f8 Ebf2 Ednrb Egr4 Ehmt1 Eif4e Eif4g2 Eif4g3 Eif5b Elavl4
Elovl6 Emc4 Endod1 Enpp4 Epc1 Etf1 Etl4 Evl Exoc6 Exoc6b F13b Fam20b Fam98b Fastkd3 Faxc Fbrsl1 Fbxl16 Fbxl2 Fbxo11 Fgd1 Fgf18 Fkbp15 Fntb Fosb Foxb1
Foxp1 Foxp2 Fyb1 Fyttd1 G6pc3 Gabpa Gal3st4 Galnt12 Galnt4 Galt Garem1 Gfra2 Ghrh Glce Glg1 Gm5142 Gnao1 Gnb1 Gpr153 Gria2 Grm3 Grxcr2 H2bw2 H4c8 Hcn1
Hectd2 Hecw1 Herc2 Hivep3 Hlf Hoxa2 Hoxc13 Htr7 Igfbp6 Igsf1 Ipo9 Irx4 Itgb6 Kcnc3 Kcnc4 Kcnd2 Kcnd3 Kcnk1 Kcns2 Kdm5b Kdm6a Khdc4 Klf4 Klhl29 Klhl7
Klrd1 Krabd3 Lamp5 Lancl2 Lcorl Limch1 Lipi Lrig3 Lrrc4 Lrrc8c Lrrtm3 Lrrtm4 Luzp2 Magi1 Mal2 Mapk8 Matr3 Mbnl1 Mcts1 Mecp2 Med1 Med11 Med13 Mettl3 Mettl9
Mpp7 Msh3 Mtdh Mxd1 Nalf1 Ncald Ncbp1 Ndst3 Ndufs1 Negr1 Neurod1 Neurog1 Nfatc1 Nfatc2 Nfe2l2 Nfia Nme4 Nox4 Npff Nrep Nrxn1 Nrxn3 Odz1 Ola1 Onecut2
Orai1 Osbpl8 Oxr1 Pakap Pamr1 Papola Pappa Paqr9 Parp16 Patz1 Pbx1 Pbx3 Pcdh17 Pcdh9 Pcdha10 Pcdha11 Pcdha12 Pcdha9 Pcdhac1 Pcdhac2 Pcdhga9 Pcdhgb4 Pcf11 Pclo Pdcd4
Pdgfb Pdk4 Per2 Phf20 Phkg2 Phox2b Phyhipl Pias1 Pik3ca Pitpnc1 Plcl2 Pld1 Plk4 Pmepa1 Pnrc2 Pou3f3 Pp2d1 Ppargc1a Ppig Ppp1r10 Ppp2r5d Prcc Prdm13 Prkd1 Prrg3
Prss44 Ptrh1 Qki Rab1 Rab14 Rabgap1l Ralgps1 Rasal2 Rassf4 Rbfox3 Rbmx Rc3h2 Retsat Rgl2 Rgs20 Rimklb Rnase1 Rnf19a Ro60 Rpgrip1 Rprd2 Rreb1 Rsad2 Sat1 Satl1
Scn3a Scn8a Sertad2 Setd7 Sf3b4 Sh3bp1 Shcbp1 Sis Slc10a3 Slc17a6 Slc31a2 Slc35f1 Slc38a2 Slc4a9 Slc7a11 Slc7a7 Slco3a1 Snip1 Socs6 Sparcl1 Speg Spink2 Spmip4 Spred2 Spty2d1
Srgap3 Srsf1 Ssbp3 Stam2 Stambp Strip1 Stxbp5 Syncrip Synj1 Taf3 Tanc2 Tbl1xr1 Tbr1 Tcf4 Tet3 Tex55 Tfap4 Tfcp2l1 Tgfbr2 Tiam2 Tlcd4 Tmem255a Tmem54 Tmem97 Tob2
Tpp2 Trf Tsc22d1 Tsc22d2 Tsga10 Tshz1 Tssk4 Tubgcp4 Tyw5 Ube2d1 Ube2r2 Ubr3 Upf2 Uqcrfs1 Usp9x Ust Uty Vegfa Vezf1 Vps29 Wif1 Wnt2b Wwp1 Xpo1 Xpr1
Ypel2 Zbed4 Zbtb20 Zbtb49 Zbtb8a Zc3h7b Zdhhc14 Zeb2 Zfhx3 Zfhx4 Zfp362 Zfp385a Zfp462 Zfp827 Zmynd12 Zwilch
